GO term: heparan sulfate proteoglycan catabolic process
Species: Sus scrofa
Database: Gene Ontology annotations
Description: The chemical reactions and pathways resulting in the breakdown of heparan sulfate proteoglycans, which consist of a core protein linked to a heparan sulfate glycosaminoglycan. The heparan sulfate chain is composed of the repeating disaccharide unit beta-(1,4)-N-acetyl-D-glucosamine-alpha-(1,4)-hexuronic acid, the former being either sulfated or deacetylated on its amino group as well as sulfated on one of its hydroxyl groups, and the latter being a mixture of sulfated and nonsulfated D-glucuronic and L-iduronic acids.
Identifier: GO:0030200
Synonyms: heparan sulfate proteoglycan breakdown; heparan sulfate proteoglycan catabolism; heparan sulfate proteoglycan degradation; heparan sulphate proteoglycan catabolic process; heparan sulphate proteoglycan catabolism
Parent terms: is a proteoglycan catabolic process; is a heparan sulfate proteoglycan metabolic process
Aspect: biological process
Evidence codes: IBA biological aspect of ancestor; IEA electronic annotation

Genes annotated directly (3):
- SGSH (N-sulfoglucosamine sulfohydrolase): involved in, IBA; IEA
- GNS (glucosamine (N-acetyl)-6-sulfatase): involved in, IBA; IEA
- GUSB (glucuronidase beta): involved in, IBA; IEA

Genes annotated directly: involved in, IBA (4):
HGSNAT LOC100154844 SULF1 SULF2

Genes annotated directly: involved in, IEA (4):
GPC1, HPSE, IDS, NAGLU
